# Cold-shock protein, DNA-binding

Organism: Homo sapiens
Source: Harmonizome dataset InterPro Predicted Protein Domain Annotations
Set type: protein domain
Association: protein-protein domain associations by sequence similarity to domain signatures
Measurement: association by computational motif search

Genes (8):
- LIN28B (lin-28 RNA binding posttranscriptional regulator B)
- LIN28A (lin-28 RNA binding posttranscriptional regulator A)
- CARHSP1 (calcium regulated heat stable protein 1)
- YBX3 (Y-box binding protein 3)
- CSDE1 (cold shock domain containing E1)
- YBX1 (Y-box binding protein 1)
- YBX2 (Y-box binding protein 2)
- CSDC2 (cold shock domain containing C2)

Link: https://www.ebi.ac.uk/interpro/entry/IPR002059
